alpha^0^ Thalassemia
Homo sapiens, Enrichr library DisGeNET

Set type: genes associated with a disease
Resource: https://www.disgenet.org

Genes (15):
- HBA1 (hemoglobin subunit alpha 1)
- GLYAT (glycine-N-acyltransferase)
- HBZ (hemoglobin subunit zeta)
- PMCH (pro-melanin concentrating hormone)
- HBD (hemoglobin subunit delta)
- PAPPA (pappalysin 1)
- GOPC (golgi associated PDZ and coiled-coil motif containing)
- HBFQTL2 (hereditary persistence of fetal hemoglobin, heterocellular)
- PSMA5 (proteasome 20S subunit alpha 5)
- TRIM9 (tripartite motif containing 9)
- FBLIM1 (filamin binding LIM protein 1)
- NPRL3 (NPR3 like, GATOR1 complex subunit)
- HBA2 (hemoglobin subunit alpha 2)
- SEA (S13 erythroblastosis (avian) oncogene homolog)
- AP5Z1 (adaptor related protein complex 5 subunit zeta 1)
